mitochondrial outer membrane translocase complex
Homo sapiens, Harmonizome dataset GO Cellular Component Annotations 2023

A large complex of the mitochondrial outer membrane that mediates transport of proteins into all mitochondrial compartments. (Gene Ontology, GO_0005742)

Link: http://amigo.geneontology.org/amigo/term/GO:0005742
Set type: cellular component
Association: gene-cellular component associations from curated gene annotations
Measurement: association by literature curation

Genes (22):
- CHCHD3 (coiled-coil-helix-coiled-coil-helix domain containing 3)
- TOMM40 (translocase of outer mitochondrial membrane 40)
- MTX2 (metaxin 2)
- MICOS10 (mitochondrial contact site and cristae organizing system subunit 10)
- MICOS13 (mitochondrial contact site and cristae organizing system subunit 13)
- PRICKLE4 (prickle planar cell polarity protein 4)
- TOMM20 (translocase of outer mitochondrial membrane 20)
- APOOL (apolipoprotein O like)
- APOO (apolipoprotein O)
- TOMM7 (translocase of outer mitochondrial membrane 7)
- TOMM20L (translocase of outer mitochondrial membrane 20 like)
- TOMM22 (translocase of outer mitochondrial membrane 22)
- TOMM40L (translocase of outer mitochondrial membrane 40 like)
- TOMM5 (translocase of outer mitochondrial membrane 5)
- IMMT (inner membrane mitochondrial protein)
- MTX3 (metaxin 3)
- TOMM70 (translocase of outer mitochondrial membrane 70)
- SAMM50 (SAMM50 sorting and assembly machinery component)
- DNAJC11 (DnaJ heat shock protein family (Hsp40) member C11)
- CHCHD6 (coiled-coil-helix-coiled-coil-helix domain containing 6)
- HSPA9 (heat shock protein family A (Hsp70) member 9)
- MTX1 (metaxin 1)
